GO term: superior endocardial cushion morphogenesis
Species: Rattus norvegicus
Database: Gene Ontology annotations
Description: The developmental process by which a superior endocardial cushion is generated and organized.
Identifier: GO:1905316
Synonyms: dorsal endocardial cushion morphogenesis
Parent terms: is a endocardial cushion morphogenesis
Aspect: biological process
Evidence codes: ISO sequence orthology

Shown not to apply (1):
- Tgfbr2 (transforming growth factor, beta receptor 2): involved in, ISO
